ZNF416 (zinc finger protein 416)
Homo sapiens, ChEA3, Enrichr query co-occurrence library

Content: the 300 genes that most often appear with the factor in gene lists submitted for enrichment analysis

Co-occurring genes (299):
EGR1, ZNF134, HOOK2, DDIT4, BHLHE40, FOS, ZNF14, ZNF551, CDKN1A, SGK1, NCOA3, VSIG2, ATF3, ZNF419, DUSP12, PDPK1, BTG2, POLR1B, PCDHB16, JUN, GADD45B, KLF4, ZNF606, HOOK1, RGS2,
IER3, ZNF256, GDF15, FEM1C, CPA4, PXDN, ZNF420, ZIK1, THBS1, ZNF274, JUNB, CHAC1, ID3, EGR2, PHLDA1, PLK2, DUSP5, LRIG1, SERPINB8, IFIT3, ZNF583, ZNF773, MRTFA, MELTF, POLR1G,
ZNF443, PGF, ZNF91, ZNF613, DLEC1, CELSR1, ZNF222, SMIM29, TP53INP1, ZNF772, ZNF426, CTDSP2, PPP1R15A, TINAGL1, SERTAD1, ZNF627, IRS2, DUSP6, BAMBI, NREP, ZNF329, TRAF3, FOSB, HBEGF, PRNP,
DHRS3, ZNF260, HMOX1, TRIB1, ZNF549, ARRDC4, ZNF776, ZNF211, PARP12, ADRB2, DDIT3, OSER1, MYC, LGALSL, CXCR4, SLC7A11, MLF2, AURKB, ZNF180, ZNF566, ID1, TSC22D3, CSTB, NFIL3, CCN2,
GC, POPDC1, KLF6, SOAT2, HECA, ZNF567, LPAR1, PRKCSH, GADD45A, TNFAIP3, GBP2, ZNF530, NR4A1, SLC2A1, INSIG1, RHOB, KBTBD7, GATD3, ABCB1, KLF10, IFIT2, ZNF304, ZNF616, PMEPA1, PIGU,
ZFP36, ARID5B, CITED2, B3GNT2, IFIH1, SYTL2, KLF5, ZNF790, TRIB3, FOSL2, GNPDA1, ZFP30, IER2, SESN1, EFNA2, NOL6, CXCL10, SLC38A1, ADAMTS1, FANCA, IFT70B, FZR1, MSMO1, SLC7A5, FKBP5,
TNFRSF12A, ZNF227, ZNF550, ZNF570, BCL3, DRAM1, ZNF45, COLEC11, IER5, NR4A2, ZNF585A, ZNF268, GEM, RND3, ZSCAN18, DUSP4, ZNF136, ZNF43, CCND1, PRPF38B, ZNF226, ZNF184, ZNF569, ZNF614, UBE2T,
SLC16A6, TXNIP, TENT5C, DNAJB1, ZNF17, GNG11, ZFP14, ZNF35, MYLIP, SLC7A8, ZNF250, MCAM, CHEK2, MEST, USP18, TNNT1, KLF2, KCTD11, NOL3, ZNF548, ADM, ZFP36L1, EDN1, SLC22A5, ZNF468,
NABP1, EPHX1, PDK4, KLF15, ICAM1, SOCS2, FADS1, ZNF324, PTP4A3, JUP, DNAJB9, GTPBP4, KLF9, ZNF669, CA12, SOCS3, DUSP10, ASNS, ZNF480, CEBPB, CNTN1, ABCA1, SESN2, HERPUD1, OLFM2,
IRF1, TUBB2A, FAM43A, POLR2D, PPRC1, ZNF322P1, ARHGAP42, ZNF845, GBP3, HSPB1, ZFP90, COL1A1, H1-2, ZNF607, ITM2C, BIRC3, IGFBP3, GADD45G, PRICKLE1, PTGS2, TIPARP, DHX8, CCND2, ZNF8, IFITM3,
ID2, ZNF547, ZNF7, CHD6, ZBTB16, SLC1A4, DUSP14, LGALS3BP, ZNF461, ZNF287, ZNF823, SERPINE1, STAT1, DLX2, RELB, SIRT1, GPX3, NFKBIZ, TGIF1, FOSL1, ZNF544, ZNF83, GPNMB, NMI, JAG1,
DUSP16, PKN1, TOB1, IDI1, LRATD2, CBLB, CEBPD, C3, PAEP, ZNF317, ZNF320, PLPPR3, CCN1, ANXA3, FZD9, DHCR7, NETO2, ZNF417, SLC27A2, HOXA5, ZFP82, XK, SOX4, IGFBP6
